Disease: babesiosis
Species: Xenopus laevis
Database: Alliance of Genome Resources disease annotations
Description: A parasitic protozoa infectious disease that has symptom mild fevers and has symptom anemia described as malaria-like symptoms caused by a protozoan of genus Babesia, which reproduce in red blood cells and cause hemolytic anemia. They are transmitted by Ixodid ticks or by blood transfusion. Babesiosis is a zoonotic disease.
Identifier: DOID:9643
Synonyms: Babesia Parasite Infection; babesia parasite infections; Babesiases; Babesiasis; Babesioses; Human Babesioses
Parent terms: is a Tick-Borne Diseases; is a Protozoan Infections, Animal
Evidence codes: IEA electronic annotation

Associated genes (2):
- pecam1.L (platelet and endothelial cell adhesion molecule 1 L homeolog): marker via orthology, IEA based on PECAM1 (Hsa)
- pecam1.S (platelet and endothelial cell adhesion molecule 1 S homeolog): marker via orthology, IEA based on PECAM1 (Hsa)
